Organism: Homo sapiens
Source: Gene Ontology annotations
Aspect: cellular component
Evidence codes: IBA biological aspect of ancestor; IDA direct assay; IEA electronic annotation; ISS sequence or structural similarity

Genes annotated directly (6):
- TPPP (tubulin polymerization promoting protein): colocalizes with, IDA PMID:17105200
- TPPP3 (tubulin polymerization promoting protein family member 3): colocalizes with, IDA PMID:17105200
- MTCL1: is active in, IBA | located in, ISS
- ATAT1 (alpha tubulin acetyltransferase 1): located in, IEA
- NUMA1 (nuclear mitotic apparatus protein 1): located in, IDA PMID:11956313
- MARK2: located in, IDA PMID:23902687

GO term: microtubule bundle
An arrangement of closely apposed microtubules running parallel to each other.
Identifier: GO:0097427
Synonyms: microtubule fascicle
Parent terms: is a cellular anatomical structure; part of cytoskeleton
Child terms with annotated genes: cytoplasmic microtubule bundle (1)
